Disease: cone dystrophy with supernormal rod responses
Species: Homo sapiens
Database: Rat Genome Database disease ontology annotations
Description: A cone dystrophy that is characterized by onset in the first or second decade of life of very marked photophobia, myopia, reduced color vision along the red-green axis with relatively preserved tritan discrimination, and central scotomata with peripheral widespread sensitivity loss predominating in the superior visual field and that has material basis in homozygous or compound heterozygous mutation in the KCNV2 gene on chromosome 9p24.
Identifier: DOID:0081022
Synonyms: CDSRR; cone dystrophy with night blindness and supernormal rod responses, KCNV2-related; cone dystrophy with supernormal rod electroretinogram; KCNV2-related condition; KCNV2-RELATED DISORDERS; RCD3B
Parent terms: is a autosomal recessive disease; is a cone dystrophy
Evidence codes: EXP inferred from experiment; IAGP association of genotype and phenotype

Genes annotated directly (1):
- KCNV2 (potassium voltage-gated channel modifier subfamily V member 2): EXP from CTD; IAGP from ClinVar; IAGP from OMIM; 7 more
